# Chemokine signaling pathway (part 1 of 2)

Organism: Homo sapiens
Source: miEAA, KEGG mature

microRNAs (1708):
hsa-miR-6764-3p, hsa-miR-4276, hsa-miR-3973, hsa-miR-609, hsa-miR-4779, hsa-miR-3152-3p, hsa-miR-542-3p, hsa-miR-616-5p, hsa-miR-3157-3p, hsa-miR-520b-3p, hsa-miR-1827, hsa-miR-2110, hsa-miR-4677-3p, hsa-miR-4634, hsa-miR-4318, hsa-miR-1245b-3p, hsa-miR-1909-3p, hsa-miR-105-5p, hsa-miR-4436b-5p, hsa-miR-6727-3p, hsa-miR-4724-5p, hsa-miR-520f-3p, hsa-miR-5591-5p, hsa-miR-2113, hsa-miR-6514-5p,
hsa-miR-4774-5p, hsa-miR-4747-5p, hsa-miR-1273h-5p, hsa-miR-593-5p, hsa-miR-4736, hsa-miR-6770-5p, hsa-miR-8073, hsa-miR-377-3p, hsa-miR-4761-3p, hsa-miR-6876-5p, hsa-miR-3119, hsa-miR-6813-5p, hsa-miR-378b, hsa-miR-4778-3p, hsa-miR-892b, hsa-miR-6786-3p, hsa-miR-877-5p, hsa-miR-429, hsa-miR-1284, hsa-miR-6741-3p, hsa-let-7i-5p, hsa-miR-6751-3p, hsa-miR-136-5p, hsa-miR-497-5p, hsa-miR-5690,
hsa-miR-515-5p, hsa-miR-6752-3p, hsa-miR-5700, hsa-miR-3936, hsa-miR-378g, hsa-miR-224-5p, hsa-miR-98-3p, hsa-miR-326, hsa-miR-450a-1-3p, hsa-miR-518c-5p, hsa-miR-20a-5p, hsa-miR-338-3p, hsa-miR-548ar-5p, hsa-miR-4708-5p, hsa-miR-603, hsa-miR-4768-3p, hsa-miR-5009-3p, hsa-miR-1231, hsa-miR-301b-3p, hsa-miR-522-5p, hsa-miR-4492, hsa-miR-5698, hsa-miR-4470, hsa-let-7g-5p, hsa-miR-502-3p,
hsa-miR-499a-5p, hsa-miR-573, hsa-miR-3689c, hsa-miR-4711-3p, hsa-miR-146b-5p, hsa-miR-636, hsa-miR-197-3p, hsa-miR-6513-3p, hsa-miR-4691-3p, hsa-let-7e-5p, hsa-miR-196a-3p, hsa-miR-3134, hsa-miR-3165, hsa-let-7a-3p, hsa-miR-4508, hsa-miR-4709-5p, hsa-miR-8080, hsa-miR-1272, hsa-miR-1302, hsa-miR-6848-5p, hsa-miR-3124-3p, hsa-miR-335-3p, hsa-miR-4757-5p, hsa-miR-8085, hsa-miR-4714-5p,
hsa-miR-653-5p, hsa-miR-4437, hsa-miR-5688, hsa-miR-519b-3p, hsa-miR-891a-5p, hsa-miR-6811-5p, hsa-miR-1281, hsa-miR-451a, hsa-miR-5697, hsa-miR-18b-3p, hsa-miR-592, hsa-miR-6836-5p, hsa-miR-122-3p, hsa-miR-5590-3p, hsa-miR-512-3p, hsa-miR-8485, hsa-miR-676-5p, hsa-miR-1343-5p, hsa-miR-1305, hsa-miR-425-3p, hsa-miR-30c-5p, hsa-miR-875-3p, hsa-miR-5189-5p, hsa-miR-4267, hsa-miR-124-5p,
hsa-miR-6812-5p, hsa-miR-182-3p, hsa-miR-8076, hsa-miR-211-5p, hsa-miR-6877-3p, hsa-miR-2681-5p, hsa-miR-151b, hsa-miR-154-3p, hsa-miR-651-3p, hsa-miR-548as-3p, hsa-miR-652-3p, hsa-miR-4510, hsa-miR-6734-3p, hsa-miR-4306, hsa-miR-618, hsa-miR-760, hsa-miR-7109-3p, hsa-miR-216a-5p, hsa-miR-576-3p, hsa-miR-335-5p, hsa-miR-6804-5p, hsa-miR-2278, hsa-miR-3689e, hsa-miR-7160-3p, hsa-miR-6734-5p,
hsa-miR-6737-3p, hsa-miR-20a-3p, hsa-miR-520a-5p, hsa-miR-4539, hsa-miR-1915-3p, hsa-miR-1301-3p, hsa-miR-202-3p, hsa-miR-1910-3p, hsa-miR-4635, hsa-miR-769-3p, hsa-miR-6074, hsa-miR-3655, hsa-miR-520f-5p, hsa-miR-640, hsa-miR-6833-3p, hsa-miR-4290, hsa-miR-7156-3p, hsa-miR-139-5p, hsa-miR-141-5p, hsa-miR-576-5p, hsa-miR-3605-5p, hsa-miR-371a-5p, hsa-miR-548an, hsa-miR-4493, hsa-miR-7158-5p,
hsa-miR-487a-3p, hsa-miR-504-3p, hsa-miR-5194, hsa-miR-185-3p, hsa-miR-216a-3p, hsa-miR-4513, hsa-miR-125b-2-3p, hsa-miR-7843-3p, hsa-miR-4522, hsa-miR-6777-3p, hsa-miR-3919, hsa-miR-5087, hsa-miR-873-3p, hsa-miR-887-5p, hsa-miR-543, hsa-miR-6516-5p, hsa-miR-4692, hsa-miR-590-5p, hsa-miR-421, hsa-miR-4685-3p, hsa-miR-302f, hsa-miR-589-3p, hsa-miR-6742-3p, hsa-miR-409-5p, hsa-miR-192-5p,
hsa-miR-4784, hsa-miR-4643, hsa-miR-548aj-3p, hsa-miR-4301, hsa-miR-4714-3p, hsa-miR-200b-5p, hsa-miR-6849-3p, hsa-let-7c-5p, hsa-miR-6787-3p, hsa-miR-599, hsa-miR-642b-3p, hsa-miR-186-3p, hsa-miR-7110-5p, hsa-miR-505-3p, hsa-miR-5590-5p, hsa-miR-4688, hsa-miR-365b-3p, hsa-miR-302b-3p, hsa-miR-93-5p, hsa-miR-548z, hsa-miR-520d-3p, hsa-miR-155-5p, hsa-miR-887-3p, hsa-miR-6750-5p, hsa-miR-920,
hsa-miR-5572, hsa-miR-363-3p, hsa-miR-4450, hsa-miR-6822-5p, hsa-miR-33a-3p, hsa-miR-532-5p, hsa-miR-3714, hsa-miR-196a-5p, hsa-miR-4633-5p, hsa-miR-548bb-5p, hsa-miR-495-3p, hsa-miR-3190-3p, hsa-miR-1193, hsa-miR-2681-3p, hsa-miR-6852-5p, hsa-miR-6783-3p, hsa-miR-3934-5p, hsa-miR-548ao-3p, hsa-miR-142-3p, hsa-miR-433-5p, hsa-miR-6764-5p, hsa-miR-181a-5p, hsa-miR-296-5p, hsa-miR-510-5p, hsa-miR-663a,
hsa-miR-6779-3p, hsa-miR-4418, hsa-miR-519a-3p, hsa-miR-4772-3p, hsa-miR-5585-3p, hsa-miR-6871-3p, hsa-miR-26b-5p, hsa-miR-4683, hsa-miR-6891-5p, hsa-miR-3130-3p, hsa-miR-4652-3p, hsa-miR-185-5p, hsa-miR-938, hsa-miR-7162-3p, hsa-miR-500a-3p, hsa-miR-3162-5p, hsa-miR-4260, hsa-miR-431-5p, hsa-miR-7111-3p, hsa-miR-6499-5p, hsa-let-7a-5p, hsa-miR-4537, hsa-miR-1250-3p, hsa-miR-30c-1-3p, hsa-miR-127-3p,
hsa-miR-6867-5p, hsa-miR-4710, hsa-miR-3202, hsa-miR-5002-3p, hsa-miR-224-3p, hsa-miR-4432, hsa-miR-7151-3p, hsa-miR-365b-5p, hsa-miR-342-3p, hsa-let-7b-3p, hsa-miR-6828-5p, hsa-miR-3074-5p, hsa-miR-4659a-5p, hsa-miR-548o-3p, hsa-miR-3183, hsa-miR-4798-3p, hsa-miR-650, hsa-miR-548g-5p, hsa-miR-6072, hsa-miR-409-3p, hsa-miR-642b-5p, hsa-miR-6132, hsa-miR-6069, hsa-miR-1226-3p, hsa-miR-508-3p,
hsa-miR-141-3p, hsa-miR-124-3p, hsa-miR-3937, hsa-miR-6893-5p, hsa-miR-153-5p, hsa-miR-16-5p, hsa-miR-6508-3p, hsa-miR-4744, hsa-miR-4478, hsa-miR-6862-5p, hsa-miR-193a-3p, hsa-miR-6790-3p, hsa-miR-6872-3p, hsa-miR-99b-3p, hsa-miR-183-5p, hsa-miR-23a-3p, hsa-miR-4768-5p, hsa-miR-4639-3p, hsa-miR-1179, hsa-miR-6717-5p, hsa-miR-4468, hsa-miR-7-5p, hsa-miR-1323, hsa-miR-6746-5p, hsa-miR-518d-5p,
hsa-miR-548az-3p, hsa-miR-1185-1-3p, hsa-miR-8059, hsa-miR-6512-3p, hsa-miR-122-5p, hsa-miR-23b-5p, hsa-miR-6726-5p, hsa-miR-517a-3p, hsa-miR-922, hsa-miR-3619-3p, hsa-miR-6726-3p, hsa-miR-371b-5p, hsa-miR-6837-5p, hsa-miR-3944-5p, hsa-miR-3925-3p, hsa-miR-103a-2-5p, hsa-miR-4477a, hsa-miR-3654, hsa-miR-939-5p, hsa-miR-6795-5p, hsa-miR-448, hsa-miR-1-5p, hsa-miR-5000-5p, hsa-miR-6797-5p, hsa-miR-1976,
hsa-miR-6840-5p, hsa-miR-6813-3p, hsa-miR-767-5p, hsa-miR-6743-3p, hsa-miR-106b-5p, hsa-miR-34b-3p, hsa-miR-10a-5p, hsa-miR-523-5p, hsa-miR-519c-5p, hsa-miR-452-5p, hsa-miR-223-3p, hsa-miR-4310, hsa-miR-6733-3p, hsa-miR-3652, hsa-miR-374a-3p, hsa-miR-1229-3p, hsa-miR-548t-3p, hsa-miR-23a-5p, hsa-miR-6868-3p, hsa-miR-5692b, hsa-miR-513c-3p, hsa-miR-222-3p, hsa-miR-96-5p, hsa-miR-4687-5p, hsa-miR-337-3p,
hsa-miR-4756-3p, hsa-miR-148a-5p, hsa-miR-31-3p, hsa-miR-548as-5p, hsa-miR-7845-5p, hsa-miR-1237-3p, hsa-miR-3678-5p, hsa-miR-578, hsa-miR-3913-5p, hsa-miR-5010-3p, hsa-miR-6792-5p, hsa-miR-4734, hsa-miR-3929, hsa-miR-512-5p, hsa-miR-513c-5p, hsa-miR-584-3p, hsa-miR-4286, hsa-miR-3908, hsa-miR-548ac, hsa-miR-27a-3p, hsa-miR-18b-5p, hsa-miR-6842-3p, hsa-miR-4786-5p, hsa-miR-378d, hsa-miR-6130,
hsa-miR-4709-3p, hsa-miR-3137, hsa-miR-4533, hsa-miR-3198, hsa-miR-4472, hsa-miR-654-5p, hsa-miR-526b-3p, hsa-miR-6892-3p, hsa-miR-519b-5p, hsa-miR-4300, hsa-miR-4757-3p, hsa-miR-100-3p, hsa-miR-450a-2-3p, hsa-miR-4481, hsa-miR-499b-3p, hsa-miR-323a-3p, hsa-miR-6853-5p, hsa-miR-5196-5p, hsa-miR-3609, hsa-miR-6760-3p, hsa-miR-320c, hsa-miR-4530, hsa-miR-6736-5p, hsa-miR-590-3p, hsa-miR-4682,
hsa-miR-1224-3p, hsa-miR-4270, hsa-miR-193a-5p, hsa-miR-5088-3p, hsa-miR-4659a-3p, hsa-miR-4739, hsa-miR-6771-5p, hsa-miR-3074-3p, hsa-miR-4486, hsa-miR-6893-3p, hsa-miR-5586-3p, hsa-miR-6879-3p, hsa-miR-4718, hsa-miR-3194-5p, hsa-miR-4284, hsa-miR-6780b-5p, hsa-miR-4482-5p, hsa-miR-6786-5p, hsa-miR-514a-5p, hsa-miR-200c-3p, hsa-miR-378f, hsa-miR-30e-5p, hsa-miR-4529-5p, hsa-miR-5047, hsa-miR-517c-3p,
hsa-miR-3682-5p, hsa-miR-181b-2-3p, hsa-miR-4520-2-3p, hsa-miR-5196-3p, hsa-miR-548am-3p, hsa-miR-4638-3p, hsa-miR-500a-5p, hsa-miR-7847-3p, hsa-miR-491-5p, hsa-miR-506-3p, hsa-miR-3926, hsa-miR-6715a-3p, hsa-miR-4749-3p, hsa-miR-424-5p, hsa-miR-6743-5p, hsa-miR-219b-5p, hsa-miR-4435, hsa-miR-1321, hsa-miR-6715b-5p, hsa-miR-8082, hsa-miR-196b-5p, hsa-miR-3976, hsa-miR-487b-3p, hsa-miR-199a-3p, hsa-miR-5693,
hsa-miR-522-3p, hsa-miR-4790-3p, hsa-miR-4433a-3p, hsa-miR-5581-5p, hsa-miR-380-3p, hsa-miR-4324, hsa-miR-34a-5p, hsa-miR-4517, hsa-miR-6791-3p, hsa-miR-1825, hsa-miR-6838-5p, hsa-miR-4252, hsa-miR-103a-3p, hsa-miR-4441, hsa-miR-204-3p, hsa-miR-6800-3p, hsa-miR-4694-3p, hsa-miR-297, hsa-miR-6737-5p, hsa-miR-765, hsa-miR-4526, hsa-miR-5571-5p, hsa-miR-525-5p, hsa-miR-130b-5p, hsa-miR-6873-3p,
hsa-miR-586, hsa-miR-4706, hsa-miR-4795-5p, hsa-miR-624-3p, hsa-miR-3670, hsa-miR-20b-3p, hsa-miR-5680, hsa-miR-940, hsa-miR-4454, hsa-miR-6880-5p, hsa-miR-6796-3p, hsa-miR-3690, hsa-miR-518a-5p, hsa-miR-3065-5p, hsa-miR-7111-5p, hsa-miR-8065, hsa-miR-1294, hsa-miR-551b-5p, hsa-miR-34c-5p, hsa-miR-25-5p, hsa-miR-3142, hsa-miR-125b-5p, hsa-miR-6499-3p, hsa-miR-548av-5p, hsa-miR-6856-3p,
hsa-miR-3941, hsa-miR-3606-3p, hsa-miR-1178-5p, hsa-miR-6821-3p, hsa-miR-3619-5p, hsa-miR-146a-3p, hsa-miR-17-3p, hsa-miR-7977, hsa-miR-548aq-5p, hsa-miR-122b-5p, hsa-miR-548b-3p, hsa-miR-17-5p, hsa-miR-624-5p, hsa-miR-3614-5p, hsa-miR-6083, hsa-miR-19b-1-5p, hsa-miR-4697-5p, hsa-miR-135a-3p, hsa-miR-8056, hsa-miR-4804-3p, hsa-miR-6884-5p, hsa-miR-3924, hsa-miR-370-3p, hsa-miR-4686, hsa-miR-619-3p,
hsa-miR-150-5p, hsa-miR-140-5p, hsa-miR-4667-3p, hsa-miR-149-5p, hsa-miR-9500, hsa-miR-7850-5p, hsa-miR-5186, hsa-miR-548aw, hsa-miR-342-5p, hsa-miR-92a-2-5p, hsa-miR-6794-5p, hsa-miR-577, hsa-miR-1245a, hsa-miR-4701-5p, hsa-miR-148a-3p, hsa-miR-4731-3p, hsa-miR-6732-3p, hsa-miR-3190-5p, hsa-miR-4641, hsa-miR-6782-3p, hsa-miR-6792-3p, hsa-miR-625-5p, hsa-miR-1180-5p, hsa-miR-454-3p, hsa-miR-6808-3p,
hsa-miR-3622b-3p, hsa-miR-3180, hsa-miR-30d-3p, hsa-miR-588, hsa-miR-325, hsa-miR-365a-3p, hsa-miR-340-5p, hsa-miR-5683, hsa-miR-143-3p, hsa-miR-548au-5p, hsa-miR-4456, hsa-miR-5692a, hsa-miR-6125, hsa-miR-371b-3p, hsa-miR-1245b-5p, hsa-miR-1236-3p, hsa-miR-4680-3p, hsa-miR-6887-3p, hsa-miR-4687-3p, hsa-miR-1270, hsa-miR-8052, hsa-miR-411-3p, hsa-miR-4791, hsa-miR-4795-3p, hsa-miR-655-5p,
hsa-miR-585-3p, hsa-miR-4729, hsa-miR-101-3p, hsa-miR-944, hsa-miR-6129, hsa-miR-654-3p, hsa-miR-449b-3p, hsa-miR-151a-5p, hsa-miR-302e, hsa-miR-892c-5p, hsa-miR-4514, hsa-miR-520e-3p, hsa-miR-4279, hsa-miR-6514-3p, hsa-miR-744-3p, hsa-miR-6827-5p, hsa-miR-4723-5p, hsa-miR-759, hsa-miR-6829-5p, hsa-miR-520d-5p, hsa-miR-19b-3p, hsa-miR-3681-3p, hsa-miR-4735-3p, hsa-miR-4799-5p, hsa-miR-140-3p,
hsa-miR-6763-5p, hsa-miR-6819-5p, hsa-miR-8074, hsa-miR-6883-5p, hsa-miR-346, hsa-miR-27b-3p, hsa-miR-221-5p, hsa-miR-518f-5p, hsa-miR-1207-3p, hsa-miR-187-5p, hsa-miR-6780a-5p, hsa-miR-4763-3p, hsa-miR-3916, hsa-miR-3163, hsa-miR-3689b-5p, hsa-miR-6773-3p, hsa-miR-668-3p, hsa-miR-3972, hsa-miR-548h-3p, hsa-miR-4447, hsa-miR-519e-5p, hsa-miR-203a-5p, hsa-miR-4465, hsa-miR-222-5p, hsa-miR-525-3p,
hsa-miR-6511a-5p, hsa-miR-212-5p, hsa-miR-3665, hsa-miR-6503-3p, hsa-miR-449a, hsa-miR-6877-5p, hsa-miR-6747-5p, hsa-miR-924, hsa-miR-3978, hsa-miR-4314, hsa-miR-6806-3p, hsa-miR-1468-3p, hsa-miR-548x-5p, hsa-miR-7854-3p, hsa-miR-26a-5p, hsa-miR-4649-3p, hsa-miR-4518, hsa-miR-4663, hsa-miR-4755-3p, hsa-miR-6858-5p, hsa-miR-4458, hsa-miR-6788-5p, hsa-miR-374a-5p, hsa-miR-1255b-5p, hsa-miR-6827-3p,
hsa-miR-4693-5p, hsa-miR-6889-3p, hsa-miR-30b-5p, hsa-miR-129-5p, hsa-miR-331-3p, hsa-miR-99a-5p, hsa-miR-378c, hsa-miR-6794-3p, hsa-let-7c-3p, hsa-miR-138-5p, hsa-miR-365a-5p, hsa-miR-3911, hsa-miR-6807-5p, hsa-miR-519d-5p, hsa-miR-518f-3p, hsa-miR-616-3p, hsa-miR-451b, hsa-miR-4647, hsa-miR-4511, hsa-miR-9-5p, hsa-miR-6811-3p, hsa-miR-3689f, hsa-miR-4745-5p, hsa-miR-6846-5p, hsa-miR-6516-3p,
hsa-miR-4266, hsa-miR-3692-5p, hsa-miR-1268a, hsa-miR-4282, hsa-miR-149-3p, hsa-miR-3660, hsa-miR-6738-5p, hsa-miR-6754-3p, hsa-miR-874-5p, hsa-miR-410-5p, hsa-miR-5004-5p, hsa-miR-1255a, hsa-miR-6756-3p, hsa-miR-135a-5p, hsa-miR-6888-5p, hsa-miR-4673, hsa-miR-7113-3p, hsa-miR-548ap-5p, hsa-miR-3179, hsa-miR-6870-3p, hsa-miR-1285-5p, hsa-miR-6834-5p, hsa-miR-548n, hsa-miR-1234-3p, hsa-miR-548ar-3p,
hsa-miR-3674, hsa-miR-4298, hsa-miR-4738-5p, hsa-miR-3126-5p, hsa-miR-548aq-3p, hsa-miR-4498, hsa-miR-6819-3p, hsa-miR-6501-3p, hsa-miR-5695, hsa-miR-6875-5p, hsa-miR-4436a, hsa-miR-4707-3p, hsa-miR-4645-3p, hsa-miR-383-5p, hsa-miR-6745, hsa-miR-142-5p, hsa-miR-96-3p, hsa-miR-3912-5p, hsa-miR-4496, hsa-miR-548ak, hsa-miR-4659b-5p, hsa-miR-1268b, hsa-miR-30b-3p, hsa-miR-766-5p, hsa-miR-4675,
hsa-miR-510-3p, hsa-miR-3161, hsa-miR-144-3p, hsa-miR-1266-5p, hsa-miR-4761-5p, hsa-miR-367-5p, hsa-miR-7853-5p, hsa-miR-1298-3p, hsa-miR-19a-3p, hsa-miR-92b-3p, hsa-miR-1238-3p, hsa-miR-526a-5p, hsa-miR-3658, hsa-miR-939-3p, hsa-miR-381-3p, hsa-miR-3116, hsa-miR-4495, hsa-miR-6762-3p, hsa-miR-6799-3p, hsa-miR-3614-3p, hsa-miR-3138, hsa-miR-1276, hsa-miR-217-5p, hsa-miR-375-3p, hsa-miR-6825-5p,
hsa-miR-362-3p, hsa-miR-5584-5p, hsa-miR-7110-3p, hsa-miR-130a-3p, hsa-miR-1247-3p, hsa-miR-128-2-5p, hsa-miR-1271-5p, hsa-miR-6776-5p, hsa-miR-4292, hsa-miR-488-5p, hsa-miR-941, hsa-miR-214-3p, hsa-miR-612, hsa-miR-3928-5p, hsa-miR-3650, hsa-miR-6507-5p, hsa-miR-6842-5p, hsa-miR-6739-5p, hsa-miR-6771-3p, hsa-miR-520c-3p, hsa-miR-658, hsa-miR-6846-3p, hsa-miR-670-3p, hsa-miR-1233-5p, hsa-miR-500b-3p,
hsa-miR-4448, hsa-miR-29a-5p, hsa-miR-6511b-3p, hsa-miR-4632-3p, hsa-miR-377-5p, hsa-miR-20b-5p, hsa-miR-9-3p, hsa-miR-15a-5p, hsa-miR-3612, hsa-miR-8054, hsa-miR-135b-3p, hsa-miR-4480, hsa-miR-6845-3p, hsa-miR-6882-5p, hsa-miR-374b-5p, hsa-miR-29b-2-5p, hsa-miR-485-5p, hsa-miR-5582-5p, hsa-miR-3180-3p, hsa-miR-3192-5p, hsa-miR-6079, hsa-miR-483-3p, hsa-miR-6832-3p, hsa-miR-4685-5p, hsa-miR-5701,
hsa-miR-6126, hsa-miR-4293, hsa-miR-4716-3p, hsa-miR-3154, hsa-miR-1202, hsa-miR-4717-3p, hsa-miR-625-3p, hsa-miR-26a-1-3p, hsa-miR-4722-3p, hsa-miR-6789-3p, hsa-miR-516b-5p, hsa-miR-4656, hsa-miR-6500-3p, hsa-miR-2467-5p, hsa-miR-4488, hsa-miR-6808-5p, hsa-miR-6885-3p, hsa-miR-4786-3p, hsa-miR-4789-3p, hsa-miR-1253, hsa-miR-3133, hsa-miR-4668-5p, hsa-miR-6787-5p, hsa-miR-133a-3p, hsa-miR-3162-3p,
hsa-miR-568, hsa-miR-1238-5p, hsa-miR-3177-3p, hsa-miR-301a-3p, hsa-miR-3913-3p, hsa-miR-708-3p, hsa-miR-3662, hsa-miR-582-5p, hsa-miR-6501-5p, hsa-miR-211-3p, hsa-miR-6815-5p, hsa-miR-548am-5p, hsa-let-7g-3p, hsa-miR-1913, hsa-miR-4640-3p, hsa-miR-3143, hsa-miR-6881-5p, hsa-miR-4693-3p, hsa-miR-216b-5p, hsa-miR-6752-5p, hsa-miR-412-3p, hsa-miR-6081, hsa-miR-1207-5p, hsa-miR-5001-3p, hsa-miR-548ab
